microRNA set: Immt
Species: Mus musculus
Database: miEAA, miRTarBase mature

microRNAs (2):
- mmu-miR-190a-5p
- mmu-miR-425-5p
